embryonic digestive tract morphogenesis
Macaca mulatta, Gene Ontology annotations

The process in which the anatomical structures of the digestive tract are generated and organized during embryonic development. The digestive tract is the anatomical structure through which food passes and is processed.

Identifier: GO:0048557
Parent terms: is a embryonic organ morphogenesis; part of digestive tract morphogenesis; part of embryonic digestive tract development
Child terms with annotated genes: embryonic ectodermal digestive tract morphogenesis (1)
Aspect: biological process
Evidence codes: IEA electronic annotation

Genes annotated directly: involved in, IEA (6):
FOXF1 ID2 NIPBL PDGFRA SIX2 SOX11
